Organism: Homo sapiens
Source: Human Reference Atlas ASCT+B tables
Organ: heart

Gene markers (2):
- GSN (gelsolin)
- PDGFRA (platelet derived growth factor receptor alpha)

Cell type: valve interstitial cell, heart
Located in: coronary sinus valve; tricuspid valve; pulmonary valve; mitral valve; aortic valve
